# inner ear disease

Organism: Caenorhabditis elegans
Source: Alliance of Genome Resources disease annotations
Evidence codes: IEA electronic annotation

An auditory system disease that is located in the part of the ear that contains organs of the senses of hearing and equilibrium.

Associated genes (1):
- mttu-1 (putative mitochondrial tRNA-specific 2-thiouridylase 1): implicated via orthology, IEA based on trmu (Dre)

Further genes annotated to more specific terms (218):
aat-1, aat-2, aat-3, abts-1, abts-2, abts-3, act-1, act-2, act-4, act-5, acy-4, aex-6, ags-3, arr-1, bcs-1, C06C3.3, C18B2.4, C56G2.15, cal-5, calm-1, cam-1, cdc-14, cdh-5, ceh-13, ceh-14,
ceh-33, ceh-34, ceh-43, ceh-6, chtl-1, cisd-1, clc-5, clh-3, col-121, ctl-1, ctl-2, ctl-3, cyk-1, daf-12, dbl-1, ddp-1, eat-3, eat-4, eat-6, elmd-1, elt-1, ent-1, ent-2, ent-3, ent-4,
ent-5, ent-7, eps-8, erm-1, exc-4, eya-1, F10G8.8, F11E6.8, F27C1.11, F32D1.3, F38B6.6, F44E2.6, F46F11.1, fat-5, fat-6, fat-7, fer-1, folt-1, folt-2, folt-3, frm-5.1, frm-5.2, gipc-1, gipc-2, gpx-3,
gpx-4, gpx-5, grh-1, gst-10, gst-23, hars-1, hlh-30, hsp-1, hum-2, hum-4, hum-6, hum-8, iars-2, irk-1, irk-2, irk-3, jmjd-3.2, K09E2.1, kars-1, klc-2, kqt-1, let-2, let-756, lgc-36, lgc-37,
lhfp-4, lim-6, lin-32, lrp-1, maf-1, maph-1.1, maph-1.2, mca-1, mca-2, mca-3, mcm-2, mec-6, metr-1, mls-1, mrp-1, mrp-2, mrp-7, mrps-12, mthf-1, nars-2, nhr-48, nhx-2, nhx-6, nkb-1, nkb-2,
nkb-3, nkcc-1, nmat-1, nmat-2, nmy-1, nmy-2, nobh-1, nrfl-1, obr-2, ocr-1, ocr-2, ocr-4, osm-9, pax-3, pde-1, pifk-1B, plst-1, pnpt-1, poml-1, poml-2, poml-3, poml-4, prps-1, prx-1, ptpn-22,
rbc-1, rfc-1, rft-1, rft-2, rig-6, rnr-2, scav-2, scav-3, sem-4, sem-5, set-16, shk-1, soc-1, sod-1, sod-2, sod-3, sod-5, spe-15, spe-5, spin-1, spin-2, spin-3, spin-4, sro-1, srp-2,
srp-6, srp-7, srp-8, sulp-7, sulp-8, sym-2, T01D3.6, tbc-7, thoc-1, tin-13, tmc-1, tmem-132, tmie-1, trr-1, try-1, ubr-1, unc-25, unc-32, unc-43, unc-64, unc-86, usp-48, utx-1, vab-1, vep-1,
vglu-2, vglu-3, vha-12, vha-5, vha-6, vps-33.2, W04G3.5, wah-1, wbp-2, Y37A1A.4, Y46E12A.3, Y53F4B.12, Y54G2A.18, Y62E10A.6, Y67D8C.22, yap-1, ZK792.4, zmp-5

Identifier: DOID:2952
Synonyms: inner ear diseases; Labyrinth Disease; labyrinth diseases; labyrinthine disease
Parent terms: is a auditory system disease
Child terms with annotated genes: sensorineural hearing loss (208); otosclerosis (7); vestibular disease (13); cochlear disease (5)
